CRYGA (Homo sapiens): relations recorded in curated interaction databases

CRYGA interacts with AGR2 (BioGRID) [PMID 32296183]; DPH2 (BioGRID) [PMID 32296183]; HSPA13 (BioGRID) [PMID 32296183]; PSMB9 (BioGRID) [PMID 32296183]; TRAF1 (BioGRID) [PMID 25416956].